GO term: myosin VI binding
Species: Homo sapiens
Database: Gene Ontology annotations
Description: Binding to a class VI myosin. The myosin VI heavy chain has a single IQ motif in the neck and a tail region with a coiled coil domain followed by a unique globular domain, a unique insertion that enables myosin VI to move towards the pointed or minus end of actin filaments.
Identifier: GO:0070853
Parent terms: is a myosin binding
Child terms with annotated genes: myosin VI light chain binding (1)
Aspect: molecular function
Evidence codes: IDA direct assay; IPI physical interaction

Genes annotated directly (2):
- TOM1 (target of myb1 membrane trafficking protein): enables, IDA PMID:23023224; IDA PMID:31371777
- LMTK2 (lemur tail kinase 2): enables, IPI with MYH6 PMID:18029400; IPI with MYH6 PMID:18429820

Further genes annotated to more specific terms (1):
IQGAP3
